Relations of Homo sapiens EPO in MSigDB transcription factor motif sets, through Pathway Commons

EPO has its expression controlled by AHR; GATA1; HIF1A [PMID 7836384, 8387214, 8408001, 8663540, 8917528, 9027736 and 4 more]; ITGAL; PAX4; POU1F1; RREB1; SREBF1.